GO term: protein tyrosine phosphatase activator activity
Species: Candida albicans SC5314
Database: Gene Ontology annotations
Description: Binds to and increases the activity of a phosphotyrosine phosphatase, an enzyme which catalyzes of the removal of a phosphate group from a tyrosyl phenolic group of a protein.
Identifier: GO:0008160
Parent terms: is a protein phosphatase activator activity
Aspect: molecular function
Evidence codes: IBA biological aspect of ancestor

Genes annotated directly (2):
- CAALFM_C303830WA (peptidylprolyl isomerase): enables, IBA
- RRD1 (peptidylprolyl isomerase): enables, IBA
